# SNX6

Organism: Homo sapiens
Source: Harmonizome dataset Pathway Commons Protein-Protein Interactions
Set type: interacting protein
Association: protein-protein associations from low-throughput or high-throughput protein-protein interaction data
Measurement: association by data aggregation

sorting nexin 6. This gene encodes a member of the sorting nexin family. Members of this family contain a phox (PX) domain, which is a phosphoinositide binding domain, and are involved in intracellular trafficking. This protein associates with the long isoform of the leptin receptor, the transforming growth factor-beta family of receptor serine-threonine kinases, and with receptor tyrosine kinases for platelet-derived growth factor, insulin, and epidermal growth factor. This protein may form oligomeric complexes with family member proteins through interactions of both the PX domain and the coiled coil regions of the molecules. Translocation of this protein from the cytoplasm to the nucleus occurs after binding to proviral integration site 1 protein. This gene results in two transcripts encoding two distinct isoforms. [provided by RefSeq, Jul 2008] (NCBI Entrez Gene Database, 58533)

Genes (501):
ABI1, ABR, ACAP2, ACSF2, ACVR2B, ACVRL1, ADRM1, AGK, ANAPC7, ANKFY1, ANP32E, ANXA6, ANXA9, AP1S1, AP2A1, AP2A2, AP2B1, AP2M1, AP3B1, AP3D1, AP3M1, AP3S1, APEH, APPL2, ARAF,
ARAP3, ARCN1, ARF6, ARFGEF1, ARFGEF2, ARFRP1, ARHGAP1, ARHGAP17, ARHGAP18, ARHGAP8, ARHGEF1, ARHGEF10L, ARHGEF2, ARHGEF26, ARL15, ARL2, ARL5A, ARL6IP1, ARL8B, ATG3, ATG7, ATP1A1, ATP6V0C, ATP6V1A, ATP6V1B2,
ATP6V1C1, ATP6V1C2, ATP6V1D, ATP6V1E1, ATP6V1H, ATR, BAIAP2, BCAP31, BIN1, BLOC1S1, BLOC1S2, BLOC1S4, BMPR1B, BNIP1, BRCA1, CAB39, CALM1, CALR, CASK, CDC23, CDC42, CDC42BPB, CDC42BPG, CDC42SE2, CDIPT,
CDK1, CDK11A, CDK5, CHEK1, CHMP6, CHP1, CIB1, CISD2, CKAP5, CLASP2, CLCN7, CLN5, CLPB, CLTA, COG3, COG4, COG5, COIL, COPB1, COPB2, COPE, COPZ1, CPLX1, CSNK1D, CSNK2A2,
CTSA, CUX1, DCTN1, DCTN2, DGKQ, DIAPH1, DISC1, DNM1L, DOCK1, DOCK5, DOP1B, DTNBP1, DUSP3, DYNC1I2, DYNC1LI1, DYNC1LI2, DYNLL1, DYNLRB1, ECSIT, EGFR, EHD1, EHD4, ELAVL1, ELMO3, EPB41L2,
EPB41L5, EPHB2, ERBB3, ERBIN, ERGIC1, ERGIC2, ERLIN2, EXOC1, EXOC2, EXOC3, EXOC4, EXOC5, EXOC6, EXOC7, EXOC8, EXPH5, FERMT1, FGD3, FGD4, FIG4, FLII, FNBP1L, GADD45GIP1, GALC, GAPVD1,
GBA1, GBF1, GDI2, GIT1, GM2A, GNA11, GNAQ, GOLGA7, GOLIM4, GOLPH3, GOLPH3L, GOLT1B, GOPC, GOSR1, GOSR2, GPRC5A, GRTP1, GSK3B, GTF2A1, GTPBP1, H3-3A, HAUS1, HAUS3, HAX1, HGS,
HIP1, HIP1R, HLA-B, HOOK1, HOOK2, HTT, IFT54, ILK, INSR, IRF9, IST1, ITPK1, JAK1, KHDRBS1, KIF11, KIF5B, KLC1, KLC2, KLC4, KNTC1, LAMP1, LAMP2, LAMTOR3, LANCL1, LEMD3,
LEPR, LIN7C, LRBA, LSG1, LYN, MAD2L1, MAP1S, MAP2K2, MAP2K3, MAP2K4, MAPK1, MAPK13, MAPK14, MAPK3, MAPK8, MAPKAPK2, MCM2, MOB1B, MON2, MOSPD2, MTOR, MVB12A, MVP, MYO6, MYOF,
NAAA, NAGLU, NAPA, NAPG, NCAPG, NCSTN, NDEL1, NEDD1, NEK6, NEK9, NEU1, NF1, NF2, NIBAN2, NKIRAS2, NRAS, NSF, NUDC, OPTN, OSBP, OSBPL11, OSBPL3, OSBPL8, OXSR1, PACSIN2,
PAWR, PCTP, PCYOX1, PDCD4, PDGFRA, PDS5A, PDS5B, PDZD8, PGAM5, PHLDA2, PHLDA3, PHLPP1, PICK1, PIK3R1, PIK3R4, PIM1, PITPNA, PITPNM1, PLA2G4A, PLEK2, PLEKHA1, PLEKHF2, PLIN3, PMF1, PPM1B,
PPP1CA, PPP2R1B, PPP2R2A, PPT1, PRKAA1, PRKAB1, PRKAG1, PRKAR2A, PRKDC, PSAP, PSEN1, PTK2, PTK2B, PTP4A1, PTPN1, PTPN6, PTPN9, RAB13, RAB18, RAB1A, RAB1B, RAB20, RAB21, RAB25, RAB2A,
RAB35, RAB3GAP2, RAB43, RAB5A, RAB5B, RAB7A, RAB8A, RAB9A, RABL2A, RAC1, RALA, RALB, RANBP1, RANGAP1, RAP1A, RAP1GDS1, RAP2B, RB1, RBX1, REPS1, RHEB, RHOA, RHOF, RHOG, RHOT1,
RHOT2, RIC8A, RIN1, RINT1, RMND1, ROCK1, RPS6KA1, RPS6KA3, RPS6KA4, RPS6KA5, RRAS, RRAS2, RSU1, RTF1, RUFY1, SACM1L, SCAMP1, SCAMP2, SCAMP3, SCAMP4, SCARB2, SCFD2, SCYL1, SDF4, SEC22B,
SEC31A, SEC61A1, SEC61B, SEC61G, SEL1L, SELENBP1, SEPTIN10, SEPTIN11, SEPTIN2, SEPTIN7, SEPTIN8, SEPTIN9, SFT2D2, SGK3, SH2D3A, SH3BP1, SH3GL2, SH3GLB1, SH3GLB2, SHD, SHMT1, SHMT2, SIGMAR1, SKP1, SLC30A9,
SMAD2, SMAD4, SMC1A, SMC3, SMC4, SNAP23, SNAP29, SNAPIN, SNF8, SNTB2, SNX1, SNX12, SNX13, SNX14, SNX15, SNX17, SNX2, SNX27, SNX3, SNX4, SNX5, SNX7, SNX8, SNX9, SPC25,
STAM, STARD7, STAT1, STAT3, STAT5A, STAT5B, STAT6, STEAP3, STK38, STK39, STOML2, STX12, STX17, STX18, STX3, STX4, STX5, STX7, STXBP2, STXBP3, SYK, SYNJ2BP, TAF1, TAGLN2, TAOK1,
TAOK3, TAP1, TAP2, TBC1D1, TBC1D10B, TBC1D15, TBC1D17, TBC1D4, TBC1D9B, TELO2, TGFBR1, TGFBR2, TGFBRAP1, TJP2, TLN1, TM9SF1, TMED1, TNFAIP8, TNIK, TNK1, TPT1, TRAPPC3, TRAPPC4, TRAPPC5, TRIM28,
TSC1, TSG101, TSN, TSNAX, TTC19, TTI1, TUBGCP2, TXLNA, UBC, UNC93B1, URGCP, USE1, USO1, USP9X, VAC14, VAMP3, VAPA, VAPB, VASP, VPS11, VPS16, VPS18, VPS25, VPS26A, VPS28,
VPS29, VPS33A, VPS33B, VPS35, VPS36, VPS37B, VPS39, VPS45, VPS51, VPS52, VRK1, VTA1, WASH2P, WASHC4, WASHC5, WDFY1, WDFY3, WLS, XPO4, XPO7, XPOT, YIF1A, YKT6, ZFPL1, ZW10,
ZWILCH

Link: http://www.ncbi.nlm.nih.gov/gene/58533
